Phenotype: campaniform sensillum of proximal dorsal radius
Species: Drosophila melanogaster
Database: FlyBase phenotype annotations (phenotypic class, or the anatomical structure affected)
Description: Campaniform sensillum of the proximal dorsal radius of the adult wing.
Identifier: FBbt:00004343
Synonyms: sensillum campaniformium of proximal dorsal radius
Parent terms: is a campaniform sensillum of dorsal radius; part of proximal radius
Child terms with annotated genes: campaniform sensillum of dorsal radius Sc4d (2); campaniform sensillum of dorsal radius Sc25 (2)

Genes whose perturbation gives this phenotype (2):
- vg (vestigial): vg<W>
- Dr (Drop): Dr<Δ68> (somatic clone) PMID:16093324

Further genes annotated to more specific terms (3):
- ptc (patched)
- sc (scute)
- D (Dichaete)
